Organism: Homo sapiens
Source: Harmonizome dataset InterPro Predicted Protein Domain Annotations
Set type: protein domain
Association: protein-protein domain associations by sequence similarity to domain signatures
Measurement: association by computational motif search

Genes (13):
CRYL1, EHHADH, GLYR1, GPD1, GPD1L, HADH, HADHA, HIBADH, PGD, PYCR1, PYCR2, PYCR3, UGDH

Gene set: 6-phosphogluconate dehydrogenase, C-terminal-like
Link: https://www.ebi.ac.uk/interpro/entry/IPR008927
